Relations of Homo sapiens RAPGEF1 in MSigDB transcription factor motif sets, through Pathway Commons

RAPGEF1 has its expression controlled by MAZ; SPI1.